Etnk1
Mus musculus, miEAA, NPInter mature

microRNAs (65):
- mmu-miR-101a-3p
- mmu-miR-101b-3p
- mmu-miR-103-3p
- mmu-miR-106a-5p
- mmu-miR-106b-3p
- mmu-miR-107-3p
- mmu-miR-132-3p
- mmu-miR-141-3p
- mmu-miR-144-3p
- mmu-miR-145a-3p
- mmu-miR-145b
- mmu-miR-151-3p
- mmu-miR-17-3p
- mmu-miR-185-5p
- mmu-miR-1906
- mmu-miR-192-5p
- mmu-miR-1956
- mmu-miR-1962
- mmu-miR-199a-3p
- mmu-miR-199b-3p
- mmu-miR-200a-3p
- mmu-miR-200b-3p
- mmu-miR-201-5p
- mmu-miR-20a-3p
- mmu-miR-20b-3p
- mmu-miR-212-3p
- mmu-miR-215-5p
- mmu-miR-218-1-3p
- mmu-miR-23a-3p
- mmu-miR-23b-3p
- mmu-miR-290a-3p
- mmu-miR-291a-3p
- mmu-miR-292a-3p
- mmu-miR-293-3p
- mmu-miR-294-3p
- mmu-miR-295-3p
- mmu-miR-302a-3p
- mmu-miR-302b-3p
- mmu-miR-302c-3p
- mmu-miR-302d-3p
- mmu-miR-323-3p
- mmu-miR-3473a
- mmu-miR-370-3p
- mmu-miR-381-3p
- mmu-miR-411-3p
- mmu-miR-423-3p
- mmu-miR-433-3p
- mmu-miR-467a-3p
- mmu-miR-467b-3p
- mmu-miR-467d-3p
- mmu-miR-467e-3p
- mmu-miR-470-3p
- mmu-miR-485-3p
- mmu-miR-494-3p
- mmu-miR-503-3p
- mmu-miR-509-3p
- mmu-miR-542-3p
- mmu-miR-582-3p
- mmu-miR-665-3p
- mmu-miR-669c-5p
- mmu-miR-669m-3p
- mmu-miR-703
- mmu-miR-7a-1-3p
- mmu-miR-882
- mmu-miR-93-3p
